Organism: Homo sapiens
Source: Harmonizome dataset NURSA Protein Complexes
Set type: protein complex
Association: protein-protein complex associations by identification of protein in complex recovered using IP-MS
Measurement: protein complex by immuno-precipitation followed by mass spectrometry

Genes (139):
FMR1, SMARCA5, MTA3, TPR, ENOSF1, DMAP1, RACGAP1, RBM25, TXLNB, POLR1C, DDX5, GTF3C1, SKIC8, RCOR1, MTA1, CHD3, GATAD2B, PMPCA, UBR4, SSBP3, KPNA2, RPLP0, RPL11, HSPB1, POLR1B,
HNRNPA2B1, PRPF40A, TOP2A, RCOR3, NPM1, KDM1A, SF3A1, TUBA1C, EIF4A2, MYH9, PAF1, ACTG1, HDAC2, MBD2, HNRNPA3, CHD4, ASH2L, H1-2, POLR1A, SPTAN1, HSPA1L, CDK2AP1, HSPA1B, NUMA1, CDC73,
H2BC21, KNOP1, SMC3, TP53BP1, LMNA, HNRNPF, RFC3, SNRNP200, HMG20A, RYR3, HSPA8, SHARPIN, MKI67, HCFC1, RCOR2, TCOF1, HSPA9, SQSTM1, HNRNPA1, MTA2, KHSRP, HNRNPD, NHP2, CORO1C, MBD3,
HRNR, SNRPA1, KRABD3, NAT10, PRPF19, FAT2, PCF11, MRPL28, SF3B2, HNRNPH3, TUBB, NOP56, CCT4, PWWP2A, POLR1G, SMARCA4, HSPD1, ARID5A, ELOA, RBBP4, KIF15, EFTUD2, HNRNPU, H1-6, HMG20B,
RPL10A, GATAD2A, CDC5L, CTR9, TMPO, MBIP, H2AC25, TGM2, RBM15, RBBP7, PRDX1, CDK2AP2, FXR2, SPTBN1, RPL7A, MATR3, GTF2I, TUBB4B, HDAC1, HNRNPK, CCNK, TNN, ELOC, TOP1, MYO7A,
NOLC1, BCLAF1, TRIP10, RPL12, SIN3A, EEF1A1, CSTA, PLRG1, ARG1, RPS17, HSPA5, ARID3A, LEO1, CPLANE1

Gene list: BL1803 (MTA1)
